# GO0060041 retina development in camera type eye

Organism: Mus musculus
Source: miEAA, miRWalk GO mature

microRNAs (25):
mmu-miR-7b-5p, mmu-miR-124-3p, mmu-miR-425-5p, mmu-miR-23a-3p, mmu-miR-297a-5p, mmu-miR-24-3p, mmu-miR-149-5p, mmu-miR-301b-3p, mmu-let-7b-5p, mmu-miR-19b-3p, mmu-miR-324-3p, mmu-miR-128-3p, mmu-miR-708-5p, mmu-miR-340-5p, mmu-miR-17-5p, mmu-miR-223-3p, mmu-miR-30e-5p, mmu-miR-15a-5p, mmu-miR-145a-5p, mmu-miR-9-5p, mmu-miR-181a-5p, mmu-miR-34b-5p, mmu-miR-190a-5p, mmu-miR-214-3p, mmu-miR-26a-5p
